# St Anthony's fire

Organism: Homo sapiens
Source: Enrichr library Rare Diseases AutoRIF ARCHS4 Predictions
Set type: genes associated with a disease
Resource: https://amp.pharm.mssm.edu/geneshot/

Genes (200):
TUBA4A, ITPK1, OGFR, F13B, XAB2, NAT2, SOWAHB, TAP1, VIPR1, TMBIM6, CBR1, TST, TDO2, AGPAT3, TGOLN2, ELMO3, UPF1, XK, HRG, CYP2A7, ACOX1, TSC22D4, KAT2B, TMEM140, ATP2A3,
WBP2, CPB2, CLRN3, ABCG8, ZDHHC5, WDTC1, RP11-400G3.5, HLA-A, GRINA, PLG, ACSM5, ITIH1, NTSR2, MGAM, PI4K2B, AKR1C4, CTSF, CYP4F2, UGT1A4, PRR15L, UNC13D, CMTR1, CES2, BTNL8, APH1A,
SLC40A1, RXRA, SLC22A1, SLC6A19, GRK2, CFB, SLC2A2, GUCD1, SHMT1, PTK2B, BAAT, SELENOP, SLC46A3, STAT3, SLC5A1, SPINT1, TMEM127, APOL6, CAPN1, NAPA, PARP10, KHK, RAB1B, UGT1A3, GNA11,
STIM1, SCP2, ESRRA, PPP6R1, GAK, FBRS, NUCB1, TRAPPC10, TMBIM1, MGAT4B, MYO1A, ADIPOR2, DIAPH1, CYP2A6, SEPHS2, GBA3, TMT1A, SLC17A4, FURIN, GUCA2A, C1orf115, CYP4F12, ALDH4A1, TMEM82, SBF1,
PCGF5, DNM2, ZER1, MTTP, AOC1, PBLD, ALDOB, MINK1, BHMT2, CDHR5, GBP7, KLF13, GLYATL1, AADAC, EHHADH, SLC13A2, SLCO1B1, CTSA, ANGPTL3, F9, ST14, PCK1, NCOA4, VNN1, CYP2C9,
CRYL1, PLS1, SEC24C, MOGAT2, SOWAHA, SLC28A1, UGT2B4, UGT1A9, HAO1, STXBP2, MAT1A, HABP2, PLA2G12B, ENTPD5, TAGLN2, DGKZ, MTND4P20, CANT1, BHMT, NR1I2, ACSM2B, ACSM2A, PLEKHM2, CERS2, ITIH4,
LPIN2, ACSL5, KNG1, MTARC2, NR1H4, ELF4, MEPCE, ANAPC2, RAB5C, PNPLA6, SEC16B, PRAP1, PCK2, ARG1, CCND3, ANXA11, SUN2, FAM120A, CYP2C18, UGT2B7, OTC, TRIM25, TICAM1, APOC3, CAPZB,
ANPEP, SMG5, AGXT2, GATM, RAB5B, HP, ARHGAP27, RBP5, XPNPEP2, MAOB, CDHR2, ENTPD8, CREB3L3, CPT1A, TOLLIP, SLC23A1, ACE2, STAT6, CYP2J2, CYP8B1, CYTH1, AKR7A3, MEP1A, CYP4F3, ALAD
